Phenotype: decreased heart left ventricle wall thickness
Species: Mus musculus
Database: Mouse Genome Informatics, Mammalian Phenotype annotations of single-gene genotypes
Description: decrease in the depth of the cardiac wall of the heart left ventricle
Identifier: MP:0021158
Synonyms: thin left ventricular wall
Parent terms: is a thin ventricular wall; is a abnormal heart left ventricle wall thickness
Child terms with annotated genes: decreased heart left ventricle anterior wall thickness (1); decreased heart left ventricle posterior wall thickness (12)

Genes whose perturbation gives this phenotype (15):
- Nkx2-5 (NK2 homeobox 5): Nkx2-5<tm4Rph>/Nkx2-5<+> PMID:15843414
- Fkbp1a (FK506 binding protein 1a): Fkbp1a<tm1Zuk>/Fkbp1a<tm1Zuk> PMID:9461216
- Il6 (interleukin 6): Il6<tm1Kopf>/Il6<tm1Kopf> PMID:19234091
- Srsf5 (serine and arginine-rich splicing factor 5): Srsf5<em1Nju>/Srsf5<em1Nju> PMID:34622152
- Rbm20 (RNA binding motif protein 20): Rbm20<em2Wguo>/Rbm20<em2Wguo> PMID:35394688; Rbm20<em2Wguo>/Rbm20<+> PMID:35394688
- Actn2 (actinin alpha 2): Actn2<em1Kage>/Actn2<em1Kage> PMID:36899856
- Lmod2 (leiomodin 2 (cardiac)): Lmod2<tm1(KOMP)Vlcg>/Lmod2<tm1(KOMP)Vlcg> PMID:26487682
- Serac1 (serine active site containing 1): Serac1<em1Bcgen>/Serac1<em1Bcgen> PMID:35235340
- Tbx20 (T-box 20): Tbx20<tm1.1Rph>/Tbx20<+> PMID:15843414
- Shroom3 (shroom family member 3): Shroom3<Gt(ROSA53)Sor>/Shroom3<Gt(ROSA53)Sor> PMID:32511952
- Myh6 (myosin, heavy polypeptide 6, cardiac muscle, alpha): Myh6<tm1Jse>/Myh6<tm1Jse> PMID:9884344
- Ace2 (angiotensin converting enzyme 2): Ace2<tm1Pngr>/Y PMID:12075344
- Mrgprd (MAS-related GPR, member D): Mrgprd<tm5Mjz>/Mrgprd<tm5Mjz> PMID:30339496
- Shc1 (src homology 2 domain-containing transforming protein C1): Shc1<tm1Paw>/Shc1<tm1Paw> PMID:10809671
- Rxra (retinoid X receptor alpha): Rxra<tm1Rev>/Rxra<+> PMID:8823298

Further genes annotated to more specific terms (11):
- Aars1 (alanyl-tRNA synthetase 1)
- Agtr2 (angiotensin II receptor, type 2)
- Cav1 (caveolin 1, caveolae protein)
- Klk1 (kallikrein 1)
- Ldb3 (LIM domain binding 3)
- Nos3 (nitric oxide synthase 3, endothelial cell)
- Ptpn11 (protein tyrosine phosphatase, non-receptor type 11)
- Scube3 (signal peptide, CUB domain, EGF-like 3)
- Synm (synemin, intermediate filament protein)
- Tnni3k (TNNI3 interacting kinase)
- Trim54 (tripartite motif-containing 54)
